PVRL3
Homo sapiens, Enrichr library BioPlex 2017

Set type: proteins that physically interact with the named protein or belong to its complex
Resource: http://bioplex.hms.harvard.edu/

Genes (10):
NECTIN1, SDF2L1, FBXO2, NECTIN2, INPP5K, MAK, ERO1B, COL14A1, NPTX1, ASPH
